Organism: Homo sapiens
Source: Harmonizome dataset HPO Gene-Disease Associations
Set type: phenotype
Association: gene-phenotype associations by mapping disease genes to disease phenotypes
Measurement: association by data aggregation

Genes (24):
- IFT122 (intraflagellar transport 122)
- SMARCE1 (SWI/SNF related BAF chromatin remodeling complex subunit E1)
- KRT81 (keratin 81)
- BRAF (B-Raf proto-oncogene, serine/threonine kinase)
- LPAR6 (lysophosphatidic acid receptor 6)
- MAP2K1 (mitogen-activated protein kinase kinase 1)
- DSG4 (desmoglein 4)
- KRT83 (keratin 83)
- SMARCA4 (SWI/SNF related BAF chromatin remodeling complex subunit ATPase 4)
- KRT86 (keratin 86)
- KRT74 (keratin 74)
- TP63 (tumor protein p63)
- GJB6 (gap junction protein beta 6)
- ARID1B (AT-rich interaction domain 1B)
- GJA1 (gap junction protein alpha 1)
- ARID1A (AT-rich interaction domain 1A)
- SOX11 (SRY-box transcription factor 11)
- SMARCB1 (SWI/SNF related BAF chromatin remodeling complex subunit B1)
- MAP2K2 (mitogen-activated protein kinase kinase 2)
- LIPH (lipase H)
- KRT71 (keratin 71)
- KRAS (KRas proto-oncogene, GTPase)
- EDAR (ectodysplasin A receptor)
- TRPS1 (transcriptional repressor GATA binding 1)

Gene set: slow-growing hair
Hair whose growth is slower than normal. (Human Phenotype Ontology, HP_0002217)
Link: http://compbio.charite.de/hpoweb/showterm?id=HP:0002217
